microRNA set: TAF7
Species: Homo sapiens
Database: miEAA, NPInter mature

microRNAs (22):
- hsa-miR-127-3p
- hsa-miR-377-3p
- hsa-miR-106a-3p
- hsa-miR-7-2-3p
- hsa-miR-513a-3p
- hsa-miR-570-3p
- hsa-miR-187-3p
- hsa-miR-93-3p
- hsa-miR-891b
- hsa-miR-103a-2-5p
- hsa-miR-495-3p
- hsa-miR-545-3p
- hsa-miR-7-1-3p
- hsa-miR-380-3p
- hsa-miR-548p
- hsa-miR-544a
- hsa-miR-628-3p
- hsa-miR-1284
- hsa-miR-155-3p
- hsa-miR-346
- hsa-miR-338-3p
- hsa-miR-520d-3p
